# PMC5983208-MOL2-12-814-s012.xlsx-HyperM Exp Sup 1 FPKM-ABL1 ABL1

Organism: Homo sapiens
Source: Enrichr library Rummagene kinases
Set type: gene sets mined from supplementary tables of open-access papers
Resource: https://rummagene.com/

Genes (64):
CREB5, ACAP1, EID3, CCDC88C, TRIM2, ZAP70, CCDC180, NFIX, FAM110A, RIPOR2, INSL3, CACNB2, IFT140, TP53INP1, SYNGAP1, CNRIP1, NHSL3, RIN3, PROM1, PARVG, LDHC, RUFY1, FLT3, MFAP4, POMC,
ZCCHC14, UNKL, ANKMY1, DDX43, GATA3, UCN, DOK3, PALM, ZKSCAN4, TRIM59, DPM2, DNALI1, POFUT2, USP35, NSUN7, PROSER2, PRRT1, DMGDH, INPP5F, FAM217A, PRKAR1B, TMEM204, ISG20, TRADD, KCNAB3,
KRTCAP3, P2RX5, RPA2, RBM47, SLC12A4, HOXB3, ZKSCAN3, GALE, NSD1, SELENOP, FAM131A, TESMIN, MACF1, ZNF518B

Study: PMC5983208
